Compound: pranlukast
Species: Homo sapiens
Database: DrugCentral

Targets (4):
- CYSLTR1 (cysteinyl leukotriene receptor 1): antagonist; mechanism of action; pIC50 10; gpcr
- CYSLTR2 (cysteinyl leukotriene receptor 2): antagonist; pIC50 5.44; gpcr
- GPR17 (G protein-coupled receptor 17): pKi 5.39; gpcr
- NR1H4 (nuclear receptor subfamily 1 group H member 4): pEC50 4.82; nuclear hormone receptor
